Set: Abnormal Respiration MP:0001943
Species: Mus musculus
Database: Enrichr library MGI Mammalian Phenotype Level 4 2024
Set type: genes associated with a phenotype
Resource: http://www.informatics.jax.org/

Genes (29):
- Ache (acetylcholinesterase)
- Adgrf5 (adhesion G protein-coupled receptor F5)
- Aff4 (AF4/FMR2 family, member 4)
- Arhgap5 (Rho GTPase activating protein 5)
- Dnah11 (dynein, axonemal, heavy chain 11)
- Dscam (DS cell adhesion molecule)
- Edaradd (EDAR associated via death domain)
- Ednra (endothelin receptor type A)
- Fgfr2 (fibroblast growth factor receptor 2)
- Foxi3 (forkhead box I3)
- Fut8 (fucosyltransferase 8)
- Gba1 (glucosylceramidase beta 1)
- Hmgn5 (high-mobility group nucleosome binding domain 5)
- Hmox2 (heme oxygenase 2)
- Hnf4g (hepatocyte nuclear factor 4, gamma)
- Kcnk5 (potassium channel, subfamily K, member 5)
- Lbr (lamin B receptor)
- Mafb (MAF bZIP transcription factor B)
- Mecp2 (methyl CpG binding protein 2)
- Myf5 (myogenic factor 5)
- Ndn (necdin, MAGE family member)
- Nfib (nuclear factor I/B)
- Odad2 (outer dynein arm docking complex subunit 2)
- Phox2a (paired-like homeobox 2a)
- Phox2b (paired-like homeobox 2b)
- Pitx3 (paired-like homeodomain transcription factor 3)
- Prrx1 (paired related homeobox 1)
- Scg5 (secretogranin V)
- Sepsecs (Sep (O-phosphoserine) tRNA:Sec (selenocysteine) tRNA synthase)
